# positive regulation of axon extension involved in axon guidance

Organism: Homo sapiens
Source: miEAA, miRPathDB GO Biological process mature

microRNAs (6):
- hsa-miR-206
- hsa-miR-1-5p
- hsa-miR-126-3p
- hsa-miR-126-5p
- hsa-miR-1-3p
- hsa-miR-21-5p
